Kinked Neural Tube MP:0003400
Mus musculus, Enrichr library MGI Mammalian Phenotype Level 4 2024

Set type: genes associated with a phenotype
Resource: http://www.informatics.jax.org/

Genes (53):
- Akap17a (A-kinase anchoring protein 17A)
- Aph1a (aph1 homolog A, gamma secretase subunit)
- Axin1 (axin 1)
- Casp8 (caspase 8)
- Ccnf (cyclin F)
- Cyfip1 (cytoplasmic FMR1 interacting protein 1)
- Ddx11 (DEAD/H box helicase 11)
- Dll3 (delta like canonical Notch ligand 3)
- Enpp2 (ectonucleotide pyrophosphatase/phosphodiesterase 2)
- Ep300 (E1A binding protein p300)
- Erbb2 (erb-b2 receptor tyrosine kinase 2)
- Fgfr1 (fibroblast growth factor receptor 1)
- Fn1 (fibronectin 1)
- Foxa2 (forkhead box A2)
- Foxc2 (forkhead box C2)
- Furin (furin, paired basic amino acid cleaving enzyme)
- Hes1 (hes family bHLH transcription factor 1)
- Hira (histone cell cycle regulator)
- Hus1 (HUS1 checkpoint clamp component)
- Ift38 (intraflagellar transport 38)
- Ift46 (intraflagellar transport 46)
- Ift88 (intraflagellar transport 88)
- Ipmk (inositol polyphosphate multikinase)
- Itga5 (integrin alpha 5 (fibronectin receptor alpha))
- Itgb1 (integrin beta 1 (fibronectin receptor beta))
- Jag1 (jagged 1)
- Kdm2b (lysine (K)-specific demethylase 2B)
- Kdm6a (lysine (K)-specific demethylase 6A)
- Kmt2b (lysine (K)-specific methyltransferase 2B)
- Ldb1 (LIM domain binding 1)
- Med12 (mediator complex subunit 12)
- Mib1 (MIB E3 ubiquitin protein ligase 1)
- Msgn1 (mesogenin 1)
- Mthfd1 (methylenetetrahydrofolate dehydrogenase (NADP+ dependent), methenyltetrahydrofolate cyclohydrolase, formyltetrahydrofolate synthase)
- Ncstn (nicastrin)
- Nog (noggin)
- Notch1 (notch 1)
- Nup133 (nucleoporin 133)
- Nup50 (nucleoporin 50)
- Plpp3 (phospholipid phosphatase 3)
- Pofut1 (protein O-fucosyltransferase 1)
- Pten (phosphatase and tensin homolog)
- Ptk7 (PTK7 protein tyrosine kinase 7)
- Ptpn11 (protein tyrosine phosphatase, non-receptor type 11)
- Ptpn12 (protein tyrosine phosphatase, non-receptor type 12)
- Ss18 (SS18, subunit of BAF chromatin remodeling complex)
- Ssbp3 (single-stranded DNA binding protein 3)
- T (brachyury, T-box transcription factor T)
- Tbx6 (T-box 6)
- Tfrc (transferrin receptor)
- Tgfbr1 (transforming growth factor, beta receptor I)
- THUMPD3-AS1
- Wnt3a (WNT family member 3A)
